reading disorder
Mus musculus, Alliance of Genome Resources disease annotations

A learning disability involing difficulty reading resulting primarily from neurological factors which affect any part of the reading process.

Identifier: DOID:13365
Synonyms: reading disorders
Parent terms: is a learning disability
Child terms with annotated genes: dyslexia (8)
Evidence codes: IEA electronic annotation

Associated genes (1):
- Cntnap2 (contactin associated protein-like 2): implicated via orthology, IEA based on CNTNAP2 (Hsa)

Further genes annotated to more specific terms (8):
Dcdc2a, Dclk1, Dclk2, Dnaaf4, Drd4, Foxp2, Orai1, Stim1
